Transcription factor: AT5G56840 (part 1 of 3)
Species: Arabidopsis thaliana
Database: AGRIS AtRegNet

DAP-seq targets, PMID 27203113 (6824):
AT2G25910, AT4G06566, AT1G76185, AT4G29654, NAC103, AT1G32172, AT2G31862, AT1G29475, AT1G03230, AT3G60730, AT3G46840, AT1G47320, AT2G13630, FLS1, AT1G01150, AT5G02025, AT5G51580, AT5G03580, AT5G57510, AT1G19740, AT5G10540, AT5G50150, AT1G69981, AL2, AT1G33120,
AT5G03370, AT2G04700, AT5G23700, AT1G06070, AT3G24790, AT5G64395, CYP735A2, SEC5B, MBP1, AT5G35495, AT4G32480, AT1G68250, ABF4, ARL1, AT4G21110, AT5G13260, EMB3142, EMB2001, AT3G10180, AT1G06440, AT4G36860, PI, PER4, INV-E, AT4G18372,
AT5G45973, AT1G43040, MLO3, AT1G52600, VIM1, AT3G17130, AT2G03933, ROC2, GolS5, PAO5, GH9B13, WIN2, AT3G46380, AT1G42698, ROP2, DJ1F, AT4G36750, EDA2, CLC-B, MMT, AT3G14170, SWEETIE, AT3G04020, AT3G29185, GSTU12,
CCR3, APG8H, URO, CW14, AT2G38240, AT1G42980, AT5G40450, SDC, NAC052, AT4G32272, AT5G28495, DEG3, MLO1, AT4G16563, AT3G20280, RSL1, AT5G12880, AT3G56770, UBC5, HSD5, AT4G17740, RALFL5, AT1G35770, PnsB4, TTL2,
AT1G55280, AT5G14510, AT5G58120, AT2G04190, NDA2, SAM-2, DRB2, AT1G55240, AT4G22030, AT1G34340, AT5G67610, AT3G62060, AT1G69160, RecQl3, AT5G28190, BMY3, HB31, AT3G45190, UMAMIT17, AT3G20460, AT2G27500, AT1G70270, AT2G35850, AT5G37590, AT2G24240,
HXK2, MIR866, AT5G50450, AT5G63520, AT2G36053, ATGA2OX1, PAC1, AT2G05801, AT4G09190, HAI3, AT3G42450, AT1G32740, AT3G22160, NAC060, HEME2, AT3G25280, AT2G44140, GH9B18, AT1G18090, TRM25, AT2G14070, AT5G38170, SRP2, AT1G51175, AT1G65820,
AT4G08370, AT4G11030, ARV1, AT1G63420, AT5G64100, AT2G15345, HB40, AAP8, AT3G26720, AT1G48010, OEP37, BETAG4, AT5G35560, AT1G63300, AT2G05160, AT1G80630, AT3G45275, AT1G14330, AT2G16190, YUC10, AT1G28620, AT5G56050, GSL05, LAZ5, AT3G42460,
AT3G13800, AT3G04600, AT4G14815, CHAL, AT3G29786, AT1G03220, AT1G36950, AGL46, PRHA, LCR47, AT2G13590, AT1G09010, AT4G07915, HSFA6A, ARLA1C, AT5G06730, AT4G28330, AT2G27315, AL5, CSY5, AT5G50361, ABF1, AT4G04680, AT2G40420, AT2G19050,
AT1G10280, RHA3A, RALFL9, DD18, MAPKKK21, AT1G24110, AT1G01240, AT5G37000, AT4G40030, AT-HSFB2B, AT2G22482, AT4G13440, SK18, AT3G49790, CAC2, AT5G19480, OZF2, AT4G26910, AT1G48280, AT5G28929, AT5G35725, AT4G07320, AT1G49940, AT5G40460, ARF1,
AT4G37432, AT1G50950, AT3G29040, AT5G49370, AT5G17850, AT1G77330, AT1G36925, AT4G01671, AT3G06330, AT2G31850, AT2G35220, AT1G63640, PDF1.4, AT3G30705, AT5G28935, AT1G43030, AT5G56040, UTR1, AT1G78760, AT3G46345, GTG1, AT2G34310, AT1G66475, AT5G45276, GCP1,
AT2G10530, AT3G24360, AT1G33600, AT1G54410, SNC1, RTFL18, AT2G10600, LYM2, AT3G17520, UK/UPRT1, AT4G18905, AT4G18070, WOX11, AT2G41670, PSD, AT2G11165, AT1G30320, AT5G38195, PARG2, AT1G70860, AT5G29020, AT3G42090, AT4G03370, AT4G08949, AT4G22800,
RTM1, AT1G45010, AT1G17970, CAM6, SKU5, APT1, AT1G16560, AT4G18340, AT5G45113, AT5G27830, RAB28, RALFL32, AT1G01800, AT5G35610, MYB104, TRZ4, KP1, AT3G24870, HUB1, AUF2, AT2G06045, Tic22-IV, PP2-B5, SFC, AT5G52901,
AT4G36925, AT5G04090, BSK11, AT5G34828, AT1G44542, AT2G16270, PSRP2, FER, PFK6, ECT8, BCA5, AT3G33575, AT2G15128, AT5G39205, EMB2795, HEI10, APL4, AT1G65720, AT1G51130, AT1G72900, AT2G27830, AT1G42300, AT1G72645, CAB3, PPT1,
EDS1, AT5G63168, AT4G05583, RLP31, AT1G17545, AT2G35090, AT3G21400, OLI2, AT3G31312, AT3G19790, AT5G28622, AT5G30520, AT1G23680, AT1G29310, XTH16, MYB116, AHL22, AT5G35910, AT3G58196, YUC5, AT4G06520, AT2G13840, MIR169a, AT2G04790, AT3G14830,
AT1G70680, AT3G15650, AT1G55160, IGMT3, AT3G01175, AT2G33205, AT3G09162, AT4G11340, KCS5, MYC2, ARR6, ADF2, GT13, ATG8H, GLL22, AT1G56230, AT1G18280, ROD1, AT3G44935, MYB45, EXPA9, AT4G26288, AT1G12810, AT4G00985, AT1G09710,
AT5G27890, ALDH2B7, GDAP1, AT5G11820, AT5G66770, iqd15, AT2G17556, AT4G08336, AT1G19010, AT1G19340, LpxD2, AT3G49765, AT4G36840, AT1G14730, AT5G10570, AT2G14290, TMKL1, AT5G08180, AT5G60260, AT1G20490, AT5G62260, AT3G32050, KUP3, AT4G14200, AT1G61930,
AT1G04670, ELP2, AT2G05670, AT3G10840, ATL3, AT2G40720, AT1G20210, AT5G30721, WRKY39, AT1G73920, AT4G17565, AT1G67270, AT5G06634, AT3G61920, AT2G07280, AT4G07515, AT1G17744, AT2G11830, MMZ3, AT1G78830, AT2G47120, AT1G52191, AT2G13542, TSK, SmD3,
AT1G05730, AT4G21216, IAA8, KELP, AT5G20225, AT1G75360, ARP1, AT4G03775, MGT5, PGM3, AT5G56400, FTSH1, AT5G28220, ML1, AT5G23610, AT5G53900, PUP4, MKK9, P5CS1, AT1G32610, AT5G17160, JRG21, AT1G72070, AT2G25460, AT5G28141,
AT1G66000, AT3G16580, AT5G35356, MSRB2, NAS3, AT5G60320, AT5G45500, VPS20.1, AT5G61560, CAK4, AT1G35614, IRX9-L, AT1G26170, WRKY18, AT3G30718, AT1G33475, AT3G02290, CAB2, AT2G35250, AT3G29772, HYR1, AT3G28280, RALFL4, AT1G35220, DEG15,
CYCP3;2, AT1G31772, AT5G43830, GH9B11, AT5G28730, AT1G35110, AT2G04795, AT5G61620, AT2G19806, AT5G16350, AIRP2, AT4G11655, ZFP2, CYCT1;3, CYP706A5, CSLG1, AT5G38600, AT1G48330, AT1G61830, AT3G25910, AT3G58320, UPL6, RHA3B, AT1G42700, LRS1,
HINT3, TPPB, CHX17, AT4G05510, AT1G16510, AT1G09060, HB16, AT2G15380, RDUF1, IDD14, HB32, PBB2, SULTR4;1, LSH5, AT3G63095, AT2G07070, PHT1;9, GPX3, AT2G16760, AT1G11380, GAUT9, AT3G11780, AT1G26950, CYCA1;1, AT3G33082,
AT1G50732, SPPL2, AT5G15220, AT4G35725, AT5G07160, AT3G30183, AT1G42650, ASHH3, NF-YA8, AGL95, AT5G46040, LSM8, AT3G54680, AT1G42430, HAT3, AT2G31730, ATXR6, GRF1, AT1G04171, SCRL5, MEE25, GA2OX8, KUP6, PP2-A13, ARF11,
AUR2, AT4G03816, SPL14, EMB3111, AT2G17033, AT3G25795, CHR11, AT3G45580, AT3G26490, AT2G28053, AT4G30490, AT4G14165, LSH6, LBD16, AT3G42835, SC3, EMB1674, AT2G35382, AT2G24545, AT3G04525, IDL3, AT1G12990, AT2G42140, AT2G14595, AT4G25940,
AT4G13572, PG2, AT3G29010, AGP25, AT5G49260, LBD25, NIT1, MIR156e, HT1, ACS11, AT3G07620, AT4G06491, EMB2296, AT5G49140, eIF6A, AT4G16640, AT2G25730, AT5G34820, AT2G10253, AT1G77960, AT5G51220, AT2G10860, MIR395a, AT3G22350, CZF1,
TBL33, AT1G47813, SEC1B, AT3G45690, AT1G15930, AT5G48430, ABCB19, AT1G29000, AT3G43310, NGA3, AT1G11660, AT2G13170, ARGAH2, AT5G32436, AT1G21140, AT3G15356, AT5G35240, RBK2, MYB25, AT2G05294, VFB2, TRI, AT2G32280, AT1G32090, AT1G69680,
CYCD5;1, AT1G32385, TDX, AT5G46170, RIPK, AT5G54790, ATM2, AT5G28845, AT4G22820, HKT1, AT3G30145, AT5G48860, AT2G13490, AT5G41071, GAD3, AT3G44080, AT3G52480, AT2G43800, RIC3, AT1G63860, CYP702A8, AT4G07806, AT5G44260, TBP1, AT4G12260,
AT4G01130, AT4G07917, AT1G66450, AT4G20200, AT4G26950, AT1G05910, SCL14, EXO70B2, AT1G09750, MPK18, AT5G18490, AT2G41410, PHYLLO, AT2G41231, AT5G11710, LCR41, AT4G10300, GSR2, AT5G65030, AT2G39980, DUR3, PSD2, AT3G22968, AT3G16851, AT2G27740,
ABF2, AT4G16165, PUT4, AT3G24670, AT3G42557, AT5G36226, AT5G24040, VFB3, AT4G30450, AT1G13195, AT4G06483, AT1G28630, NSF, AT2G05645, AT3G43530, AT2G02840, AT1G28120, AT4G06617, AT1G52070, AT1G28040, AT4G09920, GOS12, MGP, AT2G12910, XW6,
AT5G26114, AT1G69890, AT1G21830, GRP17, XEG113, AT1G27580, AT5G16200, CPK6, CCP2, AT3G29078, AT5G54620, AT1G35181, AT5G54569, OXA1, AT2G37990, AAT, AT5G01715, AT5G02890, KCS8, AT2G15260, AT1G37010, TKPR2, IRE1-1, AT1G36280, HMGS,
AT4G08230, RBOH F, ANK, AT1G02575, PTR3, AT2G33010, AT5G27230, AT4G02465, IQD26, SRF6, AT4G01030, LCR21, LINC1, AT2G34190, AT1G63010, AT5G04250, AT1G55880, AT5G34868, CYP79A2, AT4G09170, NIT2, AT1G23750, AT5G14280, DIS2, EMB2770,
AT1G54430, AT3G16510, PETE1, LST8-1, CYP97A3, MIR169b, AT3G10440, ADAP, AT3G48515, AT5G17440, AT5G61570, AT2G17477, AT1G44080, SK11, AT5G16720, AT3G33130, AT3G13175, AT3G13480, AT5G65950, AT1G30820, GA2OX6, AT-HSFA7B, IQD29, PGK, AT4G06748,
QRT1, LCR24, AT2G28220, AT4G16146, SADHU3-1, AT5G24490, AT4G24090, AT3G07273, AT1G61353, AT1G47940, HAB2, AT3G09020, ZIP7, AT3G05810, AT1G35880, AT4G17000, BNQ2, AT2G10931, EMB1030, AT4G25235, GATA14, LD, ATL4H, AT4G07031, AT3G43750,
AT2G24830, AT1G20030, STOP1, AT1G18680, AIL7, AT3G31908, CTF7, ABCG21, AT3G48070, TOP1ALPHA, AT5G59990, AT4G21437, AT2G29010, ACA3, AT2G23910, ERD4, AGK2, AT1G62770, CLE41, CLV3, AT3G02490, AT3G48745, AT3G19660, AT5G09876, ACT8,
AT1G59690, LOX5, AT4G21920, AT2G30020, AT1G66310, AT4G06536, AT3G47610, AT4G34770, AT3G23480, AT3G59120, AT1G11370, AT2G23720, RIK, AT4G23590, AT4G11180, AT2G09838, AT3G50123, AT1G60670, AT2G38500, AT5G38440, RP1, AT4G04480, AT3G43850, AT1G13830, AT2G23330,
JMT, AT2G11462, PIN6, AT5G17570, AT3G14025, AT5G56075, BBD1, AT4G36580, AT1G26796, AT1G31245, AT2G36895, SAC51, SLD1, LSU2, AT2G03910, BEE2, AT3G22057, GATA5, AT1G67330, NPSN13, AT4G33290, AT2G13580, PPI2, POK, MKK3,
AT1G70420, AT2G27790, AT3G23310, AT5G59080, GATA4, LHCB4.3, AT3G22570, AT5G67430, AT1G11572, AT3G16560, AT1G43810, CYP71B2, AT3G27210, AT4G06619, AAE5, AT2G07240, EXPB3, LBD39, BASS2, AT4G29200, BRIZ1, CIPK25, AT3G23960, AT1G42740, AT1G08580,
PFD5, NTT, AT2G40530, IGMT5, AT1G07700, AT5G34854, AT1G05640, AT1G54955, WRI4, BKI1, AT1G23037, ERF73, AT3G23650, ELP, CLC-A, AT2G34460, VAMP727, AT3G26855, SHM4, AT4G06646, CIA2, AT4G12100, AT5G44050, AT2G15750, AT5G61970,
AGL79, PDF1.2b, AT1G29220, AT4G21880, AT5G65370, IDD2, AT3G42047, AT2G28870, PMAT1, SUR1, NRPA2, NRP2, AT5G59360, AT2G14710, AT4G08090, CYP96A1, AT5G52820, EXP3, AT5G37560, BGLU12, AT1G69030, PPa4, AT3G09510, AT2G23834, AT3G31990,
PBP1, AT3G28530, AT3G01961, AT3G20200, AT1G32670, BRL2, AT3G43832, INT1, AT1G67900, AT3G59480, NEET, PLAT3, AT2G36500, AT4G33770, WIT1, AT2G31720, UPB1, AT5G03810, AT3G13280, AT3G32135, GSTL3, AT4G37175, AT5G33075, AT4G28140, AT1G33950,
AT1G28350, MIR773a, EMB3108, AT4G30020, PRP3, EXL4, AILP1, AT3G09580, MIR776, ICK6, AT3G43825, NRT1.5, AT4G24300, AT1G77682, AT3G58390, AT5G46580, AT5G62110, dNK, AT5G25752, CLE7, AT3G26430, AT5G19130, AT3G30335, AT1G70430, AT4G08039,
AT1G64870, AT1G04280, AT4G38870, AT4G11970, AT5G46150, AT1G17410, AFO, RLP5, AT2G19080, AIM1, AT3G30520, UNE4, AT2G44330, AT1G76170, AT4G09420, AT5G60530, AT1G15290, AT4G23895, AT1G03103, AT3G53190, AT3G03960, KCR1, FLS5, CLE16, AT2G03770,
AT2G04360, AT3G15358, AT2G25330, AT1G04210, AT2G21380, AT2G20060, AT4G33840, NRT1.8, AT3G43835, AT4G03873, AT2G16690, CRK3, AT4G30910, RABH1c, AT1G50470, AT3G03240, EMB2771, AT5G41401, AT5G57625, AT5G27730, AT5G12085, PRAF1, EIF2, AT3G16210, AT3G45380,
PUB17, LBD41, AT2G31670, TRB2, RIC2, AT4G24973, AT3G01750, AT1G65483, AT3G46850, AT1G60700, AT3G30836, AT3G53330, AT3G62080, MYB76, AT4G25845, AT5G41765, AT5G64710, AT5G28237, CAD1, AT5G51670, PP2C74, AT1G15010, AT4G10290, AT5G37940, TLP7,
CSI1, AT2G43870, NDR1, AT2G19803, MYB56, RTFL8, AT3G43870, PFL, AT5G50801, AT2G02490, CLE45, AT4G21363, NFXL2, AT2G04170, AT4G26470, CLE4, AT2G01480, AT5G47550, TPS9, AT5G16030, ALDH6B2, AT1G65170, AT5G57710, AT3G51325, AT2G37110,
AT1G47530, AT5G21100, AT4G05585, AT5G06700, AT1G77932, AT2G10605, AT5G34840, SPDS3, AT5G51320, AT2G22821, AT3G28370, AT4G10603, AT1G31840, AT2G14550, AT5G28524, GolS6, AT5G53960, AT3G29771, AT2G24748, ESL1, AS2, AT3G04184, AT1G64065, LSU3, AT1G34545,
ZAT11, AT2G38430, AT1G62305, CSY2, AT1G24068, ATERDJ2A, AT4G16680, AT1G12320, MLP43, AT4G24974, AT4G08262, AT3G30885, AT4G37440, AT5G28698, AT3G59620, AT1G60060, LCR22, CSLB04, ACA7, PP2-A12, AT1G45015, CYP702A1, AT5G11460, AT4G31330, AT1G61750,
AT3G13270, AT2G12590, AT5G60760, AT5G31787, AT3G29120, GGR, AT2G37900, AT4G07336, AT3G24450, SERK2, HMT3, KIN10, GPRI1, SAUR36, AT1G65230, SWEET4, AT2G12470, AT2G42180, AT1G79990, SHM7, CRK38, AT4G27885, MEE12, JAG, AT5G62280,
AT4G07583, AT3G25600, AT2G32360, AT2G37435, AT2G11640, AT3G29970, AT3G28450, AT3G31367, AT3G20541, AHP5, AT4G12530, YUC2, DEK1, AT4G23760, PLDALPHA1, CPK22, AHP2, AT2G39430, AT3G43175, GH9B5, AT2G24750, AT3G15480, AT4G22560, ICK3, AT3G43726,
AT2G14950, c-NAD-MDH2, AT1G70000, AT2G48000, AT3G50337, AT5G61590, AT3G13000, UMAMIT23, AT1G18240, LTP, TLP18.3, VGDH1, AT3G22470, AT4G06636, AT5G08390, AT3G42714, AT4G12130, AT4G03038, GUN1, RBCS3B, AT5G54350, AT2G15900, AT2G05690, AT1G14340, AT2G26090,
LCR84, AT4G39700, AT4G16880, AT4G32350, AT5G46560, AT1G71000, AT2G34020, AT2G05330, emb2394, AT4G08910, SULTR3;4, AT2G14990, CEF, AT4G36230, AT2G02795, AT3G20720, AT1G05450, AT4G21640, RD21A, AT5G25030, 3BETAHSD/D2, BCA6, AT1G69070, AT3G60680, CRC,
BGLU32, STP1, AT1G11210, AT2G30740, MIR391, CPK14, CHUP1, HAM1, CCL, AT1G67105, DOT2, NLA, AT5G27700, BIP1, AO1, AT2G01580, AT5G22090, AT3G42440, AT2G04135, AT2G31810, AT3G17540, MEE13, AT3G23090, AT5G46025, NAC007,
AT1G59800, AT5G56480, AT2G23360, AT2G42955, AT4G06488, 4CL5, SRF7, SPL12, RbcX1, SAG20, AT4G22580, DHDPS2, CYP78A6, NIP4;2, RPL12-A, AT2G37130, AT3G59110, AT2G28570, SRS4, TPS11, CCR1, WOX4, CSY1, AT3G11420, EXPA14,
AT5G46890, AT2G13145, AT3G30769, AT5G14850, AT2G35080, AT5G44410, AT3G44330, AT4G08022, AT5G35320, HGL1, ACD1, AT5G47510, AT4G31880, AT5G66530, AT2G10000, ATRER1C1, AT2G36240, AT1G10310, MED19A, VPS28-2, AT5G34833, PUCHI, AT1G06890, AT5G17410, AT1G69828,
OMT1, NUDT18, AT3G32904, MEE56, TIM9, AT5G21110, SIP2, ACDO1, ECIP1, AT3G16850, AT5G35680, DEL2, TEJ, AT5G50340, DREB2A, AT3G44713, GATL3, AT4G15980, AT4G08132, LACS3, AT3G60110, AT3G11930, CCC1, AT4G36210, AT5G36900,
AT2G23690, AT2G39910, AT1G03320, AT3G09990, AT2G04280, AT4G15650, AT1G12938, AT4G08345, CYP707A2, LCR53, AT3G28310, AT2G07788, DREB1A, MYB57, AT5G50940, AT2G04305, AT3G44793, AT2G34350, AT2G43500, WRKY21, RFI2, AT3G47800, UBC7, AT4G05230, AT2G10130,
AT1G53430, DOF4.3, AT1G36010, VPS2.2, AT1G62422, EDA6, AT4G09649, MYB4, TRM30, TET15, AT5G37476, CYCB1;3, AT5G56369, AT1G77145, AT2G21385, ECS1, LCR52, FDM5, AT1G50870, SWEET9, AT1G62070, RPA32B, DPBF2, AT2G03460, CPISCA,
WAV2, AT2G33796, AT1G58025, AT5G32875, AT1G49390, ABCA7, AT3G18170, AT1G02540, AT4G19420, AT4G08260, AT5G33434, AT3G61290, AT2G13118, AT4G13370, AT5G54450, RABH1d, FD, RR1, AAE2, AT4G32060, AT3G48235, SHA1, AT1G42450, HSFB2A, GulLO3,
AT1G54095, AT5G28287, TPS21, AT5G38940, AT5G07810, ABCG8, AT2G20670, PLC2, AT3G04721, AT4G35380, SS2, EXL3, AT4G27720, UBC28, AT5G11850, AT5G27920, AT5G48385, MYB121, TH7, AT3G49220, TMT2, AT5G42190, AT5G54530, AT2G30230, AT3G44710,
PERK12, AT5G59350, AT5G63220, CYN, AT5G45095, LTL1, AT5G07685, AT1G75580, AT4G30050, AT2G37730, CAB1, AT1G07930, HVA22D, GSTF6, AT4G14135, SUP, AT5G27845, AT2G13150, AT1G62510, RTFL10, AT3G17620, AT2G17920, AT5G44660, AT1G63730, AT4G33640,
IAA16, AT3G22560, BSU1, AT1G14650, AT2G25200, AT5G31572, AT3G46370, AT1G21490, AT1G53340, AT2G24560, CYP94D1, SCRL8, ICL, AT2G46360, AT4G01310, AT2G07290, GATA19, AT5G66430, AT3G30393, AT1G67750, LCV2, SRO3, PLT1, JAL33, ADT2,
Erv1, PRR5, AT4G10320, F8H, AT2G12430, KAPP, AT4G33720, AT4G08670, AT5G28056, AT5G32616, AT2G48030, AT4G16840, MPL1, AT1G70400, AT5G38100, AT3G10815, AT1G04445, AT2G10920, AT4G12090, UMAMIT13, AT1G68240, RLP4, KT1, TOPP6, AT1G76600,
CDF1, AT3G50751, AT4G05240, MTACP-1, AT2G32450, PIRL6, CRLK1, AT2G18900, AT1G50400, AT1G29060, AT2G32020, MYB114, GolS2, AT3G33011, AT1G20300, AT4G29548, AT3G05150, AT1G36210, AT2G14255, AT1G35183, PUM9, HTR11, AT5G28143, SRS, AT4G00232,
AT4G35750, AT5G58720, CRK, ARF14, EXLB1, COPT3, SS3, ABO3, SULTR2;1, ATTPS6, EIR1, AT1G20750, KU70, ACX4, AT1G51900, AT5G66580, AT5G25820, AT1G33090, AT1G71710, AT5G11080, AT1G72200, NADK1, AT1G64625, LBD7, AT2G04290,
AT4G32670, FBD1, AT3G59350, AT5G52880, AT5G66050, AT1G61470, BLH5, AT5G45530, BGAL15, AT3G16120, TEM1, AT3G29265, AT4G04750, HB-7, AT4G00238, LOG1, AT3G42206, AT5G24820, AT4G08596, CLE6, UMAMIT34, AT5G58787, Y14, PHB1, PTAC16,
AT3G09250, AUF1, AT5G23430, AT3G07950, CTC1, AT2G37600, AT1G42460, AAE15, AT4G10630, AT1G22065, AT2G29310, CYP90D1, MYB119, MIR161, MYB40, AT3G60380, AT4G08630, AT4G14720, AT1G77040, PYL6, AT5G37473, AT2G07770, AT5G25451, WRR4, AT5G14480,
AT5G07310, AT2G15950, AT3G43410, AT3G46600, PID, AT3G21680, AT1G69250, AT3G50210, AT1G14210, HDG9, AT4G35240, GRF2, AT5G45840, AT3G25130, NAC025, AT1G01500, AT2G12461, AT4G04315, SUC8, YAB2, AT3G29240, AT1G68710, AT2G11190, AT5G16567, AFB5,
AP4.3A, AT4G17080, SYP112, AT1G78476, AT4G37510, AT3G50560, ORP2A, SUC2, AT1G22010, AT4G06493, AT4G09700, AT4G00250, AT3G30213, GSTU9, AT5G55970, STY2, AT1G42635, AT4G24780, CAT2, AT2G25964, AT2G17115, AT5G34835, AT3G43826, AT1G44830, AGL87,
AT2G16710, AT1G07760, AT3G42190, ATPMEPCRB, TBL43, AT2G06420, PSAD-1, AT5G55135, AT4G05070, LACS2, AT1G66710, AT3G16180, RCA, RPP5, AT3G60670, AT2G38410, AT5G53840, AT5G60150, AT5G57345, AVA-P2, BCDH BETA1, CYP716A2, AT5G04760, AT5G44680, TUB8,
IPT1, AT3G33160, PSK4, AT1G19200, AT3G46650, SESA1, AT2G22900, SOUL-1, AT4G15765, RWA4, AT1G36580, AT5G66370, PMAT2, AT2G36325, AT5G26775, GTR1, AT3G20790, NHL1, AT2G10170, AT1G66220, LSU1, AT1G68500, AT1G14580, AT3G60760, LFY,
CSLA11, ALDH3I1, AT3G15570, SMC5, DER2.2, AT4G07425, AT5G51055, AT3G46260, AT5G50011, AT5G38300, FLA7, AT2G12890, AT1G24938, AT1G12100, AT1G48490, TDP1, AT1G62301, AT1G63880, CEP3, HXK1, AT5G55830, AT2G43610, HAL3A, BRI1, AT2G47560,
SDG2, AT1G52190, GALK, AT4G22635, AT5G08139, WRKY48, CYP704B1, MES10, CRF1, AT2G11410, AT5G43120, AT1G69818, LCR20, MEE3, SRS7, ABC4, AT5G43695, NHX5, RTFL21, AT4G30400, ADPG1, AT3G58795, PERK8, AT2G35140, ATRZ-1A,
EXO70D2, AT2G43120, AT5G19473, AT4G23520, SWEET8, AT3G55420, AT5G27967, AT5G37960, AT5G42280, AT2G11166, AT2G24880, AT1G64142, IDD5, FBS2, ZAT7, AT2G31550, OFP12, AT4G10080, HB6, AT3G21950, AT3G18282, MIR173, AT1G56210, AT5G38690, AT2G03330,
AT1G49000, AT3G06142, PUP19, AT1G50040, AT2G40820, AT2G41570, AT5G33175, AT3G33103, AT1G44180, AT5G64950, AT1G02740, MCT2, AT3G12587, AT2G18560, AT1G47740, SCPL13, AT5G01740, KUF1, AT5G49320, ACT9, AT5G26345, AT1G29650, DGK5, AT5G03110, SEH,
AT1G43280, PIT1, AT3G19550, AT1G28080, AT5G65590, UNE1, AT3G58510, AT2G14692, PAR1, CSLD6, TZP, AT5G44894, VPS24.1, AT2G25185, MAP65-5, AT4G16215, AT2G24800, LCR73, AT3G49070, AT1G47395, AT1G36070, EXPA22, HDG1, PGL1, AT5G45960,
ZIF1, AT3G24210, IMD1, AT1G06060, AT1G28090, AT3G33528, AT3G47510, AT4G20150, AT3G02250, AT5G42223, AST91, AT2G25800, AT1G33817, ARP9, STZ, AT3G61825, OXA1L, AT5G05060, AT4G23030, AT4G08945, AFB2, AT3G43352, AT1G61900, AT4G01455, AT4G17420,
ACX1, AT3G59300, AT2G15560, AT4G04635, AT3G55430, ASL15, AT3G29739, AT3G12880, APK, TLP9, AT3G06750, AT1G65760, SCPL27, AT5G29029, RUG3, AT1G18950, AT2G22145, AT2G36600, AT1G35735, CES, AT5G65305, AT1G64628, NUC, AT5G49530, SR1,
AT4G28080, AT4G16630, NUDX13, HIPP22, CARAB-AK-LYS, AT5G15995, TRM28, CLS, AtPOT1a, AT2G14570, FIB2, CCT, AT4G02715, AT2G11660, AT1G05380, AT3G24200, AT5G35120, AT4G10200, AT2G41060, AT1G28304, AT1G43195, UMAMIT36, RPL3B, KUP10, AT2G04047,
HTB9, AT5G04000, SUC9, AT3G44215, ATI2, AT4G06697, MIR157d, HAI2, AT1G06170, AT4G08360, AT2G43850, EMF1, OVA5, AtPOT1b, AT4G09146, AT1G20550, UGT74D1, ACP4, AT5G48900, AT2G20400, AT3G17340, AT1G21651, AT4G04300, AT1G75550, AT4G07706,
AT5G31212, AT3G25610, AT5G53570, AT2G32580, TPR7, AT3G25750, AT5G67120, AT1G49650, AT4G08333, AT1G17030, AT2G47440, AT1G35760, GH9A4, AT2G22335, AT2G11778, AT4G16045, GSTU5, AT2G33630, AT5G06278, ABCG25, AT5G52710, CYP82C2, MAP65-8, AT1G02952, AT3G29797,
AT5G07260, AT2G36860, GH9A1, AT4G25070, CYP71B14, AT1G62550, AT4G28703, WNK10, AT5G04680, CALS1, AT4G04390, AT4G29240, AT2G46600, AT4G10910, NUDT5, AT5G48240, GSTU16, MYB110, WRKY70, AT4G08691, ASML2, GDU4, AT5G66650, AT1G31540, AT3G28715,
CRK2, AT1G30940, CER3, UKL3, ZCW7, AT4G24350, AT3G46300, AT5G28545, AT1G70030, SDG16, AT3G08890, VPS24.2, AT2G19060, AT5G35470, RALF1, ABCB2, AT5G25310, AT2G07320, EARLI1, CYP96A15, AT5G47740, AT1G36445, AT1G69860, ZF2, AT1G42530,
AT1G63560, AT4G29930, NADK2, AT4G07810, ABCG42, AT4G19160, AT3G50540, AT3G29252, AT4G20810, AT1G03280, AT1G56620, AT3G52830, OEP7, AT2G24040, RR17, AT2G07790, AT1G53010, CYCA3;4, UGT84A2, AT1G13608, MYB86, PAP14, AT1G72420, AT1G53980, AT1G50410,
AT1G61590, AT1G35980, AT3G22410, EC1.2, AT1G13340, FT1, AT3G02270, AT4G13530, SULTR1;2, AT5G01760, AT5G41320, BGAL10, AT5G59385, AT3G28865, CYCA2;4, AT1G60750, AT5G35405, AT5G25410, STP14, AT2G22590, AT1G02380, AT3G16310, AT1G24159, MYB22, LIL3:1,
AT5G66590, AT3G54450, ZML2, AT5G26800, AT5G02650, LON1, AT2G05760, AT1G23330, LEA, CIPK17, AT4G22790, RD22, NRPB3, AT2G42470, GAS41, AT5G10010, AT1G49990, AT4G30470, AGL17, AT1G36980, AT1G21060, LHCA2, AT2G27950, AT4G18920, AT3G05390,
AT1G04770, SCL8, BEL1, NdhL, GSTU10, AT3G19340, AT5G41810, SGT1A, AT1G06340, AT1G63430, AT3G30250, AT4G22620, AT4G20450, HTA6, AT4G08347, AT1G73655, AT5G12323, TLP2, CAT1, ACT3, TAS1B, PMT6, GPAT6, AT1G64107, PSF1,
ALY3, AT2G40570, AT1G63206, PATL1, AT5G60142, AT3G20360, ATL9, AT5G44585, AT5G15660, BBX21, ftsh4, APRL5, EGL3, ORA47, AT5G10110, AT4G10160, AT1G07750, AT4G31100, WRKY38, AT1G33850, AT1G06200, AT3G24180, AT3G27968, LBD27, AL6,
MIR172b, NF-YC6, AT1G34200, AT5G55510, AT5G63010, CW9, AT1G13880, UBC8, SNAP30, LBD40, BTF3, OFP3, AT3G28923, CSLG3, RR3, AT5G24890, WTF9, AT2G24110, AT2G24530, MEE14, SCPL45, LETM1, AT3G43650, HAT22, AT3G60700,
RCD1, AT1G19880, AT2G41270, AT5G44770, AT3G57200, AT4G06550, AT3G43460, AT5G63940, NPL41, AT5G05600, AT1G52820, AT5G48970, AT1G26930, NUDT21, SEC1A, AT4G35130, AT5G52355, AT2G12870, CYCJ18, AT1G32190, AT-HSFA5, AT2G40110, AT4G15660, AT5G52890, AT3G23510,
AT3G12835, AT1G01225, AT2G06822, AT5G33990, UGE1, AT4G06612, AT4G04140, NHL12, AT1G34640, AT1G31710, AT1G32290, AT1G21580, AT3G23950, AT5G56240, AT3G45210, AT3G15900, LBD5, AT4G03165, pPLAIIIbeta, PAL4, AT2G41730, AT3G29152, AT3G43730, PLDDELTA, XTH30,
AT1G71865, LHCB5, HAK5, IDD4, ALPHA-SNAP1, AT5G16960, WRKY47, AT1G22570, GA20OX3, AT1G35960, scpl31, ABA3, AT5G45230, GSL11, GGP3, AT5G22990, AT2G34140, AT5G23490, PIP3, PNP-A, WNK9, APG7, AT1G30660, AT3G44970, AT1G42470,
AT3G21390, FIE, RNL, AT3G08930, AT3G03230, bZIP42, AT1G10682, CSLB02, NOI, AT4G03420, AT1G61688, AT3G30727, AT3G18760, Cand3, BRG2, RSH3, AT2G07789, AT3G57950, AT1G36690, KRP2, BOP2, AT1G23935, AT1G67785, AT5G58375, AT1G22550,
AT1G28007, SKS6, ANAC087, AT5G54880, AT4G16650, MYB92, AT3G53402, VEL1, IREG2, MYB108, NUDT7, RSU1, AT3G03776, AT3G28855, AT3G43025, AT4G01330, AT5G28720, PAM68, AT2G43141, MPK7, AT3G50350, AT5G05210, AT1G44760, CLPB3, CHX20
